Muscarinic acetylcholine receptor 2 and 4 signaling pathway
Homo sapiens, Harmonizome dataset PANTHER Pathways

Link: http://www.pantherdb.org/pathway/pathDetail.do?clsAccession=P00043
Set type: pathway
Association: protein-pathway associations from curated pathways
Measurement: association by literature curation

Genes (38):
- VAMP2 (vesicle associated membrane protein 2)
- PRKAR2B (protein kinase cAMP-dependent type II regulatory subunit beta)
- VAMP1 (vesicle associated membrane protein 1)
- GNAI2 (G protein subunit alpha i2)
- GNAI1 (G protein subunit alpha i1)
- KCNJ5 (potassium inwardly rectifying channel subfamily J member 5)
- ACHE (acetylcholinesterase (Yt blood group))
- STX16 (syntaxin 16)
- PRKAR1A (protein kinase cAMP-dependent type I regulatory subunit alpha)
- PRKACA (protein kinase cAMP-activated catalytic subunit alpha)
- CHRM2 (cholinergic receptor muscarinic 2)
- PRKX (protein kinase cAMP-dependent X-linked catalytic subunit)
- STX11 (syntaxin 11)
- CHAT (choline O-acetyltransferase)
- KCNJ9 (potassium inwardly rectifying channel subfamily J member 9)
- SLC18A3 (solute carrier family 18 member A3)
- STX19 (syntaxin 19)
- PRKAR2A (protein kinase cAMP-dependent type II regulatory subunit alpha)
- GNAT1 (G protein subunit alpha transducin 1)
- SNAP25 (synaptosome associated protein 25)
- PRKACB (protein kinase cAMP-activated catalytic subunit beta)
- GNAO1 (G protein subunit alpha o1)
- KCNJ6 (potassium inwardly rectifying channel subfamily J member 6)
- PRKACG (protein kinase cAMP-activated catalytic subunit gamma)
- STX1A (syntaxin 1A)
- VAMP3 (vesicle associated membrane protein 3)
- SLC5A7 (solute carrier family 5 member 7)
- PRKAR1B (protein kinase cAMP-dependent type I regulatory subunit beta)
- ADCY10 (adenylate cyclase 10)
- SNAP29 (synaptosome associated protein 29)
- STX4 (syntaxin 4)
- KCNJ3 (potassium inwardly rectifying channel subfamily J member 3)
- BCHE (butyrylcholinesterase)
- SNAP23 (synaptosome associated protein 23)
- STX1B (syntaxin 1B)
- CHRM4 (cholinergic receptor muscarinic 4)
- GNAT2 (G protein subunit alpha transducin 2)
- VAMP8 (vesicle associated membrane protein 8)
